microRNA set: lymphatic endothelial cell migration (GO:1904977)
Species: Homo sapiens
Database: miEAA, GO Annotations indirect mature

microRNAs (21):
hsa-miR-127-3p, hsa-miR-3140-5p, hsa-miR-5190, hsa-miR-877-3p, hsa-miR-1236-3p, hsa-miR-136-5p, hsa-miR-4697-3p, hsa-miR-2682-3p, hsa-miR-378a-5p, hsa-miR-4704-3p, hsa-miR-1200, hsa-miR-455-3p, hsa-miR-6836-3p, hsa-miR-505-3p, hsa-miR-5700, hsa-miR-4276, hsa-miR-3152-5p, hsa-miR-127-5p, hsa-miR-6781-3p, hsa-miR-1910-5p, hsa-miR-223-3p
